Organism: Rattus norvegicus
Source: Gene Ontology annotations
Aspect: biological process
Evidence codes: IEA electronic annotation; ISO sequence orthology

Genes annotated directly (7):
- Cntfr (ciliary neurotrophic factor receptor): involved in, IEA
- Il11 (interleukin 11): involved in, ISO
- Il11ra1 (interleukin 11 receptor subunit alpha 1): involved in, IEA; ISO
- Il6r (interleukin 6 receptor): involved in, IEA
- Il6st (interleukin 6 cytokine family signal transducer): involved in, ISO
- Jak1 (Janus kinase 1): involved in, IEA; ISO
- Stat3 (signal transducer and activator of transcription 3): involved in, IEA; ISO

GO term: interleukin-11-mediated signaling pathway
The series of molecular signals initiated by the binding of interleukin-11 to its receptor on the surface of a target cell, and ending with the regulation of a downstream cellular process, e.g. transcription.
Identifier: GO:0038154
Synonyms: IL-11-mediated signaling pathway; interleukin-11-mediated signalling pathway
Parent terms: is a cytokine-mediated signaling pathway
